microRNA set: AGGACUG
Species: Homo sapiens
Database: miEAA, miRBase Seed family mature

microRNAs (1):
hsa-miR-3169
